# PID_P38_MKK3_6PATHWAY

Organism: Rattus norvegicus
Source: MSigDB C2, Enrichment Map gene sets
Note: members projected from human orthologs

Genes (22):
Taok3 Txn1 Map3k1 Tab2 Map3k7 Mapk14 Camk2b Gadd45g Map2k3 Traf2 Map3k10 Atm Map3k4 Map3k3 Gadd45a Rac1 Map2k6 Map3k6 Traf6 Taok1 Mapk11 Gadd45b
